GO term: P granule
Species: Bos taurus
Database: Gene Ontology annotations
Description: A small cytoplasmic, non-membranous RNA/protein complex aggregate in the primordial germ cells of many higher eukaryotes.
Identifier: GO:0043186
Parent terms: is a cytoplasmic ribonucleoprotein granule; part of germ plasm
Child terms with annotated genes: pi-body (4); piP-body (4)
Aspect: cellular component
Evidence codes: IBA biological aspect of ancestor; IEA electronic annotation; ISS sequence or structural similarity

Genes annotated directly (5):
- CARHSP1 (calcium regulated heat stable protein 1): located in, IEA
- MAEL (maelstrom spermatogenic transposon silencer): located in, ISS
- PIWIL2 (piwi like RNA-mediated gene silencing 2): located in, IEA
- TDRD7 (tudor domain containing 7): is active in, IBA | located in, IEA
- TDRKH (tudor and KH domain containing): is active in, IBA | located in, IEA

Genes annotated directly: is active in, IBA (9):
- DDX4 (DEAD-box helicase 4)
- TDRD6 (tudor domain containing 6)
- HELZ (helicase with zinc finger)
- PIWIL1 (piwi like RNA-mediated gene silencing 1)
- PIWIL3 (piwi like RNA-mediated gene silencing 3)
- LOC107132556 (small nuclear ribonucleoprotein G-like)
- TDRD1 (tudor domain containing 1)
- SNRPG (small nuclear ribonucleoprotein polypeptide G)
- MOV10 (Mov10 RNA helicase)

Further genes annotated to more specific terms (4):
ASZ1, GTSF1, TDRD5, TDRD9
